hsa-miR-485-3p
Homo sapiens, Harmonizome dataset TargetScan Predicted Conserved microRNA Targets

Link: http://www.targetscan.org/cgi-bin/targetscan/vert_70/targetscan.cgi?mirg=hsa-miR-485-3p
Set type: microRNA
Association: target gene-microRNA associations predicted using conserved miRNA seed sequences
Measurement: association by computational motif search

Genes (395):
SMG1 LRRC2 MITD1 PUM2 CTBP1 CASK ITM2A AUTS2 ADCYAP1 NWD2 ASCL4 ATP1B1 FOXP2 MIDN PM20D2 MZT1 PPARGC1A LCORL ZMAT1 TANC2 PISD WIF1 CEP170 PPP3R1 GPD1L
MAP2K1 SEPTIN2 SYPL1 FOXE1 MTTP GPC1 UBR3 PEX5 CACNA1B ARHGAP20 PRKCA OSTC TBX15 OTUD4 PROX1 TTC39A RIOX1 TENM2 MYO1E DAGLA PTPN2 MYCT1 HNRNPH1 PTPRD RALGAPB
TXLNG LHX1 MAPKBP1 HCN1 LIMD1 HNRNPH2 MFN1 BAIAP2 RPL36A-HNRNPH2 RCN2 CORIN WDR33 GRIK3 IL6ST JAG1 KMT2C HS6ST3 ILRUN CADM4 CHTOP NXPH1 SNAI2 CDH8 TNFSF15 HOOK3
GNAI1 CDK16 BCOR MAFB PDIA6 GSK3B PHC3 PI4K2A NTM CDYL KIF21B FAM133B STYX RYR2 STK35 KIF23 TRIM2 YAF2 CKAP5 SOX7 ST6GAL2 WNT11 CDH13 RIPPLY3 PNN
FGF2 HNRNPA3 GRID1 MAT2B PDE10A SYNE2 FAM76A CUL3 PPP4R4 WDR7 SMAD4 UBE2E3 KIF21A VAPB TSHZ3 RAD51D MAGT1 UBE2Q1 SECISBP2L CNKSR3 IPMK TENM1 RAP1B AP3D1 NRF1
RNF38 ZBTB21 HACE1 RABEP1 YPEL4 REPS2 FBN2 TMEM184B ZBTB43 ASAP2 KPNA2 ABTB2 NSD2 PDZD2 ZIC2 DCLK1 MYCBP TPP2 MAGI2 KLF6 ACTR3B SP3 RC3H1 FOXN3 FGF12
RETREG3 VPS45 RAC1 RBBP6 EVI5 KMT5A SPRYD3 ANO6 STMN2 NSMCE4A SMPX SPRED2 TNPO1 STXBP3 PKIA GABRA4 BMI1 PPM1A FAM13A ANKS1B NLK COMMD3-BMI1 DYRK1A ENY2 KCNMA1
RGS14 ARID1A USP27X TMEM108 AQP9 DDX3X ABHD17B OLIG3 FOXK1 RNF44 NR3C1 HS3ST4 PTMA MEGF9 TOP1 RBMS1 BEND3 KANSL1L KLHL32 MTMR10 ELAVL2 KATNBL1 SEMA3C PCGF3 CCDC85A
ATF7 AFDN DCAF10 CDC50A PMP2 PPP1R12A ATP6V1A NOL6 STK4 ZSWIM6 GIGYF2 CCNT2 PHF1 MAPKAPK2 PLPPR1 NRXN1 RBM25 SINHCAF HELZ FXR2 TMEM106B SP1 ZER1 PDE4D MEIS2
CHKA CREBRF SLC5A3 BCL11B API5 RUNX1T1 FGF9 SMAP1 LIN54 CNR1 CGGBP1 SENP1 BOD1L1 SLC71A2 NR1D2 POM121C POM121 SEMA7A CUX1 FUNDC2 PCDHA6 PCDHA8 TMOD2 PCDHA5 PCDHA9
PCDHA4 TXNDC5 PCDHA2 PCDHA1 PCDHA3 PCDHA7 CPLX2 AGAP3 PCDHA10 PCDHA11 PCDHAC1 PCDHAC2 PCDHA13 PCDHA12 PURB NUS1 ZC3H12B SYT4 PDCD6IP RBM26 RNF13 RNF145 MYCN FMR1 CCER1
DLC1 GPR180 DNM1L RHOQ ZFPM2 ERC2 PRRC2C VCAN EXOC8 AZIN1 TMEM87B STX2 SOX9 BRD3 GNB1 MTF2 SCRT2 CNTN3 NFYB PRPF40A HTR2C CREBZF NOTCH2 PACS2 TOX3
NOS2 EPN2 FGF1 SIK3 LSAMP FBXO45 SOX11 CHD7 KCNH8 RBM47 TMEM248 RNF220 LPGAT1 IKZF2 TCF7L2 ADAMTS4 SNPH TRIB2 DDHD1 TCF7 MKX SEPTIN11 CILK1 RYBP SLC7A14
TNFAIP3 G3BP2 DDX43 SENP7 PTCH1 SETD7 MED13 SPCS2 KIF14 ZFAND5 RUNX2 TFDP2 TSPYL4 ZNF770 UBE2W SEC23IP HDAC4 STIM2 ALG10B METTL8 ZEB1 ARK2N OLA1 POPDC1 PAFAH1B2
ARHGAP29 CLIP3 ANK3 ZEB2 MID2 FAM222B EIF4E3 RIMKLA TMEM178B PAG1 ACVR1C EPB41L1 GARRE1 INO80D FGFR1 LCOR C3orf70 HPSE2 SLITRK4 PAQR8 MTMR6 ZDHHC18 PLCXD3 ANTXR1 AFF4
KLHL15 APBB2 KIAA0232 ULK2 GXYLT1 NFIA ETV1 DSTYK BACH2 MOCS1 PGM2L1 IGF2BP1 TSHZ2 VAPA CNOT6L RORA MAP3K2 HCFC2 SOX6 GATAD2B
